Organism: Homo sapiens
Source: Enrichr library Orphanet Augmented 2021
Set type: genes associated with a disease
Resource: http://www.orphadata.org/

Genes (101):
- AARS1 (alanyl-tRNA synthetase 1)
- ACLY (ATP citrate lyase)
- ACTL6A (actin like 6A)
- AHCY (adenosylhomocysteinase)
- ALDH18A1 (aldehyde dehydrogenase 18 family member A1)
- C1QBP (complement C1q binding protein)
- CAD (carbamoyl-phosphate synthetase 2, aspartate transcarbamylase, and dihydroorotase)
- CALR (calreticulin)
- CAPRIN1 (cell cycle associated protein 1)
- CCNB1 (cyclin B1)
- CCT2 (chaperonin containing TCP1 subunit 2)
- CCT3 (chaperonin containing TCP1 subunit 3)
- CCT4 (chaperonin containing TCP1 subunit 4)
- CCT6A (chaperonin containing TCP1 subunit 6A)
- CCT7 (chaperonin containing TCP1 subunit 7)
- CDC20 (cell division cycle 20)
- CDC23 (cell division cycle 23)
- CDC25A (cell division cycle 25A)
- CDC45 (cell division cycle 45)
- CDCA5 (cell division cycle associated 5)
- CDK1 (cyclin dependent kinase 1)
- CSE1L (chromosome segregation 1 like)
- DARS2 (aspartyl-tRNA synthetase 2, mitochondrial)
- DDB1 (damage specific DNA binding protein 1)
- DNAAF5 (dynein axonemal assembly factor 5)
- DSCC1 (DNA replication and sister chromatid cohesion 1)
- DYNC2I2 (dynein 2 intermediate chain 2)
- EIF3B (eukaryotic translation initiation factor 3 subunit B)
- EPRS1 (glutamyl-prolyl-tRNA synthetase 1)
- GANAB (glucosidase II alpha subunit)
- GART (phosphoribosylglycinamide formyltransferase, phosphoribosylglycinamide synthetase, phosphoribosylaminoimidazole synthetase)
- GCN1 (GCN1 activator of EIF2AK4)
- GLO1 (glyoxalase I)
- HSP90AB1 (heat shock protein 90 alpha family class B member 1)
- HSP90B1 (heat shock protein 90 beta family member 1)
- HSPD1 (heat shock protein family D (Hsp60) member 1)
- HYOU1 (hypoxia up-regulated 1)
- IARS1 (isoleucyl-tRNA synthetase 1)
- IARS2 (isoleucyl-tRNA synthetase 2, mitochondrial)
- ILF2 (interleukin enhancer binding factor 2)
- IMPDH2 (inosine monophosphate dehydrogenase 2)
- INTS14 (integrator complex subunit 14)
- IPO4 (importin 4)
- JPT2 (Jupiter microtubule associated homolog 2)
- KIF20A (kinesin family member 20A)
- KIF2C (kinesin family member 2C)
- KIF4A (kinesin family member 4A)
- LMNB2 (lamin B2)
- LRPPRC (leucine rich pentatricopeptide repeat containing)
- LRRC42 (leucine rich repeat containing 42)
- LRRC59 (leucine rich repeat containing 59)
- MCM3 (minichromosome maintenance complex component 3)
- MCM4 (minichromosome maintenance complex component 4)
- MLEC (malectin)
- NDC1 (NDC1 transmembrane nucleoporin)
- NONO (non-POU domain containing octamer binding)
- NPM1 (nucleophosmin 1)
- NUP205 (nucleoporin 205)
- PAICS (phosphoribosylaminoimidazole carboxylase and phosphoribosylaminoimidazolesuccinocarboxamide synthase)
- PBK (PDZ binding kinase)
- PCNA (proliferating cell nuclear antigen)
- PDCD11 (programmed cell death 11)
- PDIA4 (protein disulfide isomerase family A member 4)
- PDIA6 (protein disulfide isomerase family A member 6)
- PES1 (pescadillo ribosomal biogenesis factor 1)
- POFUT1 (protein O-fucosyltransferase 1)
- POGLUT2 (protein O-glucosyltransferase 2)
- PPIL1 (peptidylprolyl isomerase like 1)
- PRDX4 (peroxiredoxin 4)
- PRMT5 (protein arginine methyltransferase 5)
- PYCR1 (pyrroline-5-carboxylate reductase 1)
- RAN (RAN, member RAS oncogene family)
- RCC1 (regulator of chromosome condensation 1)
- RPLP0 (ribosomal protein lateral stalk subunit P0)
- RPN2 (ribophorin II)
- RRM1 (ribonucleotide reductase catalytic subunit M1)
- SAE1 (SUMO1 activating enzyme subunit 1)
- SEC61A1 (SEC61 translocon subunit alpha 1)
- SF3B3 (splicing factor 3b subunit 3)
- SHMT2 (serine hydroxymethyltransferase 2)
- SLC25A10 (solute carrier family 25 member 10)
- SLC39A14 (solute carrier family 39 member 14)
- SND1 (staphylococcal nuclease and tudor domain containing 1)
- SSRP1 (structure specific recognition protein 1)
- STIP1 (stress induced phosphoprotein 1)
- STT3A (STT3 oligosaccharyltransferase complex catalytic subunit A)
- TCTN3 (tectonic family member 3)
- TEDC2 (tubulin epsilon and delta complex 2)
- TICRR (TOPBP1 interacting checkpoint and replication regulator)
- TLCD3A (TLC domain containing 3A)
- TMEM177 (transmembrane protein 177)
- TUBB (tubulin beta class I)
- UBE2T (ubiquitin conjugating enzyme E2 T)
- UCK2 (uridine-cytidine kinase 2)
- UNG (uracil DNA glycosylase)
- VARS1 (valyl-tRNA synthetase 1)
- WDR5 (WD repeat domain 5)
- XPO5 (exportin 5)
- XPOT (exportin for tRNA)
- XRCC6 (X-ray repair cross complementing 6)
- ZWINT (ZW10 interacting kinetochore protein)

Gene set: Autosomal dominant spastic paraplegia type 9A ORPHA:447753
